Gene list: Increased IgG2b Level MP:0008501
Species: Mus musculus
Database: Enrichr library MGI Mammalian Phenotype Level 4 2024
Set type: genes associated with a phenotype
Resource: http://www.informatics.jax.org/

Genes (38):
Abcb1b Ash1l B3gnt5 Btla Cabin1 Cd79a Ch25h Crtc1 Cyld Dlk1 Fasl Fas Fcgr2b IGHA1 Il13 Il13ra2 Il2 Il2ra Il6st Lgals2 Lyn Mgat5b Mir150 Mysm1 Npy1r
Pdcd1 Pkn1 Pld4 Rgs13 Tank Timd4 Tnfrsf21 Tnfrsf9 Tnip1 Unc93b1 Zap70 Zc3h12a Zscan10
